Organism: Candidozyma auris
Source: Gene Ontology annotations
Aspect: biological process
Evidence codes: IEA electronic annotation

Genes annotated directly (2):
- B9J08_005411: acts upstream of or within, IEA
- B9J08_004166: acts upstream of or within, IEA

GO term: DNA double-strand break processing
The 5' to 3' exonucleolytic resection of the DNA at the site of the break to form a 3' single-strand DNA overhang.
Identifier: GO:0000729
Parent terms: is a DNA metabolic process; part of double-strand break repair
